# ZNF852 (zinc finger protein 852)

Organism: Homo sapiens
Source: ChEA3 tissue library, all tissues
Content: genes co-expressed with the factor in samples of this tissue

Co-expressed genes (300):
CFL1P5, TXNDC9, RP11-406H23.5, CASP2, TRA2B, CFL1P2, RP11-15J10.8, H2BC19P, RP5-1132H15.2, CDH9, ZNF460, POFUT3, RP11-412B14.2, RP11-613F22.6, RP4-781L3.1, LRP1B, ZNF250, RAPGEF6, POMK, CEACAMP3, HBS1L, NKX2-3, ZNF43, SNX18P10, RP1-37E16.12,
ACTG1P16, RP11-240B13.2, METAP1, H2BC20P, MDM4, PRDX3, ZNF451, AADAT, EAF2, RP11-526D8.11, SGCZ, EXOSC5, AVP, ZFP62, ZNF326, NOL12, AC109631.1, MRPL16, RP11-1070B7.3, FANCB, AC005477.1, CDC23, DTWD1, GIT2, CLDN19,
RP11-191H23.1, TTC5, RBM39, HMG20A, ANKRD10, TCEANC, SF3B1, RBMXP1, LY75-CD302, RP11-646I6.3, ZNF675, RPL7, YWHAEP5, RAMAC, ARMC8, TRAPPC11, SOCS4, RP11-146E13.5, TET1P1, PHF20L1, RPL7P60, WRN, MTCO1P22, ZNF207, CPSF6,
RP11-317B7.2, ZNF621, LAT2, VMA22, TOP3B, RP1-272E8.1, ERG, U2SURP, MED12L, TXLNGY, LSM7, CSMD3, HTR5BP, CDC123, MTCO2P27, CD74, MARCHF7, RPL7P58, UPRT, PIAS2, TBCE, PPP4R3C, PTTG2, ZNF22, ARHGDIB,
C11orf58, PDCD10, RP5-1049G16.4, CH17-140K24.5, HFM1, KRR1, CHCHD2P3, HLA-DRB3, MSH2, ABCB7, MGA, RPL23AP84, RPAP3, FUBP1, JMJD1C, APIP, MTCO2P19, RP11-177C12.4, HERC1, SNX18P25, RNPC3, EXOSC10, GNAQP1, ZNF540, ZNF93,
ZNF776, BNIP3P17, RBM18, ZCWPW2, AFG2A, HAPSTR1, PAICSP1, RP11-834C11.12, BTF3L4P2, PCM1, HMGB1, C7orf25, S100PBP, CYTL1, NR6A1, SDHAF3, HLA-DRB2, BLM, RP11-438J1.1, LSM12P1, HNRNPA1P57, STAG3L2, RP11-227D13.2, THA1P, SRSF10,
FARS2, H2BC16P, USP9Y, EXOSC7, FSBP, RPS4XP9, RP13-93L13.1, AC013399.3, MTCYBP7, DEFB108B, GMFG, CDH8, MACROH2A1, THUMPD1, RBMX, LYSET, TALDO1, PLK4, NUP155, STAG3L3, FAM30B, RBBP4P1, AP3M1, BCLAF1, HSFX1,
EIF3IP1, TESK2, ZNF543, GTF2H1, RBMXL1, TMEM60, SLC71A3P, BRAF, SHLD3, EPC1, MRPL18, RP11-340E6.1, ATP5F1C, RSL1D1, CHEK2, SKIC8, ZNF551, P2RX1, PARP2, TAS2R18P, TP53INP1, RP11-461G12.2, AK6, DCP2, TMSB4Y,
APOL4, TIGD1, RP11-755J8.1, RP11-561N12.5, ZNF586, XRCC4, USPL1, PDE6D, RSRP1, PAN3, NDUFAF6, MSL2, KIAA2012, RP11-626A5.2, AC006538.4, LINC00680, CCNH, FER, RAB28P5, GPN1, PPIP5K2, FRG1CP, AC024560.3, ZC2HC1A, SUMO1,
RP11-530A18.1, AASDH, PDCL3, VRK1, CRIPTO3, SCLT1, CCNT2, RP11-134K1.2, ZNF81, C18orf54, CCDC82, RP11-467L13.5, TCP10L2, RP11-149F8.3, NUFIP2, AC011295.1, DCAF13, RP11-496I2.5, ABCE1, LLPH, RC3H1, HAT1, ZNF98, NGDN, TCERG1,
AC004813.1, CLK3, RP11-64K7.1, ZMYM1, ZBTB37, ZEB2, RP11-437B10.1, RPL7P33, ZNF519, ABHD5, NAA25, INTS2, SETDB2, SPDYE16, SFXN2, ZNF121, PMS2P5, MAPK1IP1L, CEP192, GNAI3, SRD5A3, P2RY14, HHEX, ZNF567, SMG1P1,
ABT1, SMU1, METTL3, HNRNPA1P67, MED21, FLT3, CENPC, ZNF480, DCTN4, HLTF, RPL12P32, DCAF17, TEX10, ZNF837, DCUN1D1, DNTTIP2, HACL1, BDP1, SPDYE3, SRP72P2, MRPL39, WASF2, ZNF286B, TRMT61B, RP11-529J17.3
